Relations of Homo sapiens FMO2 in curated interaction databases, through Pathway Commons

FMO2 interacts with ATF7 (BioGRID) [PMID 22242598]; BAZ1A (BioGRID) [PMID 22242598]; BEND3 (BioGRID) [PMID 22242598]; CDK2AP1 (BioGRID) [PMID 22242598]; CHRAC1 (BioGRID) [PMID 22242598]; CREBBP (BioGRID) [PMID 20452968]; DDX49 (BioGRID) [PMID 22242598]; DEK (BioGRID) [PMID 22242598]; EP300 (BioGRID) [PMID 20452968]; ESR1 (IntAct) [PMID 7651415]; ESRRA (BioGRID) [PMID 22242598]; GNB2 (IntAct/BioGRID) [PMID 28514442]; HLTF (BioGRID) [PMID 22242598]; HMGB2 (BioGRID) [PMID 22242598]; INO80 (BioGRID) [PMID 22242598]; JUNB (BioGRID) [PMID 22242598]; LIG3 (BioGRID) [PMID 22242598]; MEIS1 (BioGRID) [PMID 22242598]; NAP1L1 (BioGRID) [PMID 22242598]; NFIC (BioGRID) [PMID 22242598]; NFYC (BioGRID) [PMID 22242598]; NR2C2 (BioGRID) [PMID 22242598]; NR2F2 (BioGRID) [PMID 22242598]; PAXIP1 (BioGRID) [PMID 22242598]; PNKP (BioGRID) [PMID 22242598].
FMO2 interacts with POLE3 (BioGRID) [PMID 22242598]; POLR2L (BioGRID) [PMID 22242598]; PRKDC (BioGRID) [PMID 22242598]; RAD21 (BioGRID) [PMID 22242598]; RBM7 (BioGRID) [PMID 22242598]; RFC3 (BioGRID) [PMID 22242598]; RFX1 (BioGRID) [PMID 22242598]; RFXANK (BioGRID) [PMID 22242598]; RHOA (BioGRID) [PMID 22242598]; RPA2 (BioGRID) [PMID 22242598]; RXRB (BioGRID) [PMID 22242598]; SHPRH (BioGRID) [PMID 22242598]; SKP1 (BioGRID) [PMID 22242598]; SMARCA2 (BioGRID) [PMID 22242598]; SMARCA4 (BioGRID) [PMID 22242598]; SMARCA5 (BioGRID) [PMID 22242598]; SMARCAL1 (BioGRID) [PMID 22242598]; SMARCB1 (BioGRID) [PMID 22242598]; SMARCC1 (BioGRID) [PMID 22242598]; SSBP1 (BioGRID) [PMID 22242598]; STK38L (BioGRID) [PMID 33961781]; TERF2IP (BioGRID) [PMID 22242598]; TFAP4 (BioGRID) [PMID 22242598]; TFCP2 (BioGRID) [PMID 22242598]; USF1 (BioGRID) [PMID 22242598].
FMO2 interacts with XRCC1 (BioGRID) [PMID 22242598]; ZBTB7A (BioGRID) [PMID 22242598].